GO term: hedgehog receptor activity
Species: Homo sapiens
Database: Gene Ontology annotations
Description: Combining with a member of the hedgehog protein family and transmitting the signal across the membrane to initiate a change in cell activity.
Identifier: GO:0008158
Synonyms: patched activity
Parent terms: is a transmembrane signaling receptor activity
Aspect: molecular function
Evidence codes: IBA biological aspect of ancestor; IDA direct assay; IEA electronic annotation; ISS sequence or structural similarity; TAS traceable author statement

Genes annotated directly (3):
- B9D1 (B9 domain containing 1): enables, ISS; IEA
- PTCH1 (patched 1): enables, IDA PMID:29954986; IDA (part of negative regulation of smoothened signaling pathway) PMID:29995851; IDA PMID:30139912; IDA PMID:31127104; 4 more
- PTCH2 (patched 2): enables, TAS PMID:11001584; IEA; ISS; IBA
